microRNA set: GSTM5
Species: Homo sapiens
Database: miEAA, miRTarBase mature

microRNAs (8):
hsa-miR-99a-3p, hsa-miR-8485, hsa-miR-197-3p, hsa-miR-329-3p, hsa-miR-6793-3p, hsa-miR-362-3p, hsa-miR-99b-3p, hsa-miR-6796-3p
